Organism: Escherichia coli K-12
Source: Gene Ontology annotations
Aspect: biological process
Evidence codes: IBA biological aspect of ancestor

Genes annotated directly (1):
- yfiH (purine nucleoside phosphorylase YfiH): involved in, IBA

Further genes annotated to more specific terms (1):
- purR (DNA-binding transcriptional repressor PurR)

GO term: regulation of purine nucleotide metabolic process
Any process that modulates the frequency, rate or extent of purine nucleotide metabolic process.
Identifier: GO:1900542
Synonyms: regulation of purine nucleotide metabolism
Parent terms: is a regulation of nucleotide metabolic process
Regulates: regulates purine nucleotide metabolic process
Child terms with annotated genes: regulation of purine nucleotide biosynthetic process (1); negative regulation of purine nucleotide metabolic process (1)
